# Hypogonadism cardiomyopathy

Organism: Homo sapiens
Source: Enrichr library Rare Diseases GeneRIF Gene Lists
Set type: genes associated with a disease
Resource: https://www.ncbi.nlm.nih.gov/gene/about-generif

Genes (9):
SOD2, HJV, GSTT1, BRCC3, GSTM1, PGM1, LMNA, ALMS1, HAMP
